# nuclear hormone receptor binding

Organism: Homo sapiens
Source: miEAA, miRPathDB GO Molecular function mature

microRNAs (21):
- hsa-let-7b-5p
- hsa-miR-106b-3p
- hsa-miR-1181
- hsa-miR-1253
- hsa-miR-125b-5p
- hsa-miR-142-5p
- hsa-miR-149-5p
- hsa-miR-155-5p
- hsa-miR-18a-5p
- hsa-miR-193b-3p
- hsa-miR-200a-3p
- hsa-miR-203a-3p
- hsa-miR-205-5p
- hsa-miR-2277-5p
- hsa-miR-23a-3p
- hsa-miR-23b-3p
- hsa-miR-324-5p
- hsa-miR-33a-5p
- hsa-miR-34a-3p
- hsa-miR-6749-5p
- hsa-miR-744-5p
